Organism: Homo sapiens
Source: Harmonizome dataset DISEASES Text-mining Gene-Disease Association Evidence Scores
Set type: disease
Association: gene-disease associations from automated text-mining of biomedical literature
Measurement: association by text-mining

Genes (57):
CALD1, LHFPL3, DCAF5, ORC5, IVL, PCP4, MED12, KIT, PTGER3, CLEC2A, CD34, COL4A6, CRABP2, ADRB2, MCF2, TP53, CDKN2A, HMGA2, ESR1, ALDH1A1, GAN, GSTA3, GSTA2, GSTA4, GSTA1,
PDGFB, FSCN3, FSCN2, B3GAT1, MIB1, CD99, DAPK1, COL4A5, F8, CCL11, AR, ANXA1, FSCN1, MYH11, PDLIM7, WT1, MYOG, DCN, CBLIF, CCR3, PTGDS, CMA1, MYOD1, CD68, MKI67,
CYP1B1, NCAM1, ENO2, ADM, CCL2, RASSF1, CCL5

Set: smooth muscle tumor
